Organism: Canis lupus familiaris
Source: Gene Ontology annotations
Aspect: biological process
Evidence codes: IBA biological aspect of ancestor; IEA electronic annotation

Genes annotated directly (1):
- UBA5 (ubiquitin like modifier activating enzyme 5): involved in, IBA; IEA

Genes annotated directly: involved in, IEA (5):
CDK5RAP3 DDRGK1 UFC1 UFL1 UFM1

GO term: protein ufmylation
Covalent attachment of the ubiquitin-like protein UFM1 to another protein.
Identifier: GO:0071569
Parent terms: is a protein modification by small protein conjugation
Child terms with annotated genes: protein polyufmylation (5)
